protein-disulfide reductase (glutathione) activity
Mus musculus, Gene Ontology annotations

Catalysis of the reaction: 2 glutathione + protein-disulfide = glutathione disulfide+ protein-dithiol.

Identifier: GO:0019153
Synonyms: protein-disulphide reductase (glutathione) activity
Parent terms: is a protein-disulfide reductase activity; is a oxidoreductase activity, acting on a sulfur group of donors, disulfide as acceptor
Aspect: molecular function
Evidence codes: EXP inferred from experiment; IBA biological aspect of ancestor; IEA electronic annotation; ISO sequence orthology; ISS sequence or structural similarity; TAS traceable author statement

Genes annotated directly (5):
- Clic3 (chloride intracellular channel 3): enables, IEA; ISO
- Dnajc10 (DnaJ heat shock protein family (Hsp40) member C10): enables, EXP PMID:18653895; IEA
- Glrx (glutaredoxin): enables, TAS PMID:10647820
- Pdia3 (protein disulfide isomerase associated 3): enables, ISO
- Txndc12 (thioredoxin domain containing 12 (endoplasmic reticulum)): enables, IEA; ISS; IBA; ISO
